Mbd3 (methyl-CpG binding domain protein 3)
Mus musculus, TFLink, small-scale evidence

Targets (1):
- Cdk2 (cyclin dependent kinase 2): inferred by curator [TRRUST]; PMID 19117947, 29087512
